Set: PLASMA OMEGA-3 POLYUNSATURATED FATTY ACID LEVEL (EICOSAPENTAENOIC ACID)
Species: Homo sapiens
Database: Enrichr library GWAS Catalog 2025
Set type: genes mapped to variants associated with a trait
Resource: https://www.ebi.ac.uk/gwas

Genes (16):
FADS2 BEST1 SYCP2L ADGRB3 FADS3 FTH1 RUNX1 ELOVL2 TMEM258 MAT2B NFIA FADS1 MYRF TSHZ3 RAB3IL1 FEN1
